Organism: Homo sapiens
Source: miEAA, miRPathDB GO Biological process mature

microRNAs (1):
hsa-miR-95-5p

microRNA set: positive regulation of late endosome to lysosome transport
